Organism: Xenopus laevis
Source: Gene Ontology annotations
Aspect: biological process
Evidence codes: IEA electronic annotation

Genes annotated directly (2):
- ap3s2.S (adaptor related protein complex 3 subunit sigma 2 S homeolog): acts upstream of or within, IEA
- ap3s1.S (adaptor related protein complex 3 subunit sigma 1 S homeolog): acts upstream of or within, IEA

GO term: Golgi to vacuole transport
The directed movement of substances from the Golgi to the vacuole.
Identifier: GO:0006896
Synonyms: Golgi to vacuole vesicle-mediated transport
Parent terms: is a post-Golgi vesicle-mediated transport; is a vacuolar transport
